Organism: Homo sapiens
Source: miEAA, miRPathDB GO Biological process mature

microRNAs (80):
- hsa-miR-1-3p
- hsa-miR-101-3p
- hsa-miR-1181
- hsa-miR-124-3p
- hsa-miR-1255a
- hsa-miR-1255b-5p
- hsa-miR-125a-5p
- hsa-miR-125b-1-3p
- hsa-miR-126-3p
- hsa-miR-128-3p
- hsa-miR-130a-3p
- hsa-miR-133b
- hsa-miR-135a-5p
- hsa-miR-138-5p
- hsa-miR-139-5p
- hsa-miR-140-5p
- hsa-miR-143-3p
- hsa-miR-144-3p
- hsa-miR-145-5p
- hsa-miR-146a-5p
- hsa-miR-1471
- hsa-miR-148a-3p
- hsa-miR-148b-3p
- hsa-miR-152-3p
- hsa-miR-155-5p
- hsa-miR-181a-5p
- hsa-miR-182-5p
- hsa-miR-184
- hsa-miR-185-5p
- hsa-miR-195-5p
- hsa-miR-199a-3p
- hsa-miR-199a-5p
- hsa-miR-200a-3p
- hsa-miR-200b-3p
- hsa-miR-200c-3p
- hsa-miR-203a-3p
- hsa-miR-204-5p
- hsa-miR-205-5p
- hsa-miR-206
- hsa-miR-21-5p
- hsa-miR-214-3p
- hsa-miR-218-5p
- hsa-miR-22-3p
- hsa-miR-221-3p
- hsa-miR-223-3p
- hsa-miR-224-5p
- hsa-miR-23a-3p
- hsa-miR-23b-3p
- hsa-miR-26a-5p
- hsa-miR-26b-5p
- hsa-miR-27a-3p
- hsa-miR-27a-5p
- hsa-miR-29a-3p
- hsa-miR-29b-1-5p
- hsa-miR-29b-3p
- hsa-miR-29c-3p
- hsa-miR-30a-5p
- hsa-miR-31-3p
- hsa-miR-31-5p
- hsa-miR-3150a-3p
- hsa-miR-335-5p
- hsa-miR-34a-5p
- hsa-miR-422a
- hsa-miR-429
- hsa-miR-4328
- hsa-miR-451a
- hsa-miR-4678
- hsa-miR-487b-3p
- hsa-miR-495-3p
- hsa-miR-497-5p
- hsa-miR-509-3-5p
- hsa-miR-518a-5p
- hsa-miR-527
- hsa-miR-625-3p
- hsa-miR-630
- hsa-miR-6763-5p
- hsa-miR-6825-3p
- hsa-miR-7-1-3p
- hsa-miR-9-5p
- hsa-miR-96-5p

microRNA set: regulation of cell migration
